GO term: regulation of cellular component size
Species: Canis lupus familiaris
Database: Gene Ontology annotations
Description: A process that modulates the size of a cellular component.
Identifier: GO:0032535
Parent terms: is a cellular component organization; is a regulation of anatomical structure size
Child terms with annotated genes: regulation of cell size (63); regulation of autophagosome size (3); regulation of actin filament length (106); regulation of cell projection size (5); regulation of peroxisome size (2); regulation of vesicle size (3)
Aspect: biological process
Evidence codes: IEA electronic annotation

Genes annotated directly (2):
- ADD1 (adducin 1): involved in, IEA
- SLIT2 (slit guidance ligand 2): involved in, IEA

Further genes annotated to more specific terms (176):
CDC42EP2, CDC42EP4, LOC612266, ABL1, SEMA7A, FLII, PLEK, SLC12A7, CYFIP1, A0A8I3P6S3, MYO3A, ARPC5, NCK2, ALS2, A0A8I3PNN9, TMOD1, VILL, KANK4, SSH3, ABITRAM, PLEKHG2, SEMA3A, CDKL5, KANK3, VASP,
MAP2, SLC12A4, ARHGAP18, ARHGAP5, LRRC8E, PFN2, FCHSD2, SLC12A3, MT-III, PRKCE, HAX1, ARHGAP28, CDC42EP3, ULK1, DIP2B, CTTN, PFN3, GSN, ARPC5L, CAPZA2, MTPN, AQP11, CAPZA3, PLXNA3, SPTB,
TWF1, CRACD, PYCARD, PRR16, SLC12A8, KCNMA1, LMOD1, SHANK3, DNAJC16, SNX9, RTN4, TMOD4, EZR, CSF3, A0A8I3NXL7, HIP1R, RAB5A, AQP4, LATS1, CCL21, BDNF, A0A8I3S9X7, A0A8I3RRG9, CARMIL1, NCK1,
ADD2, STK39, LMOD2, CAPG, LRRC8A, OXSR1, EVL, ISLR2, BMPR2, PTK2B, ARHGAP35, BAIAP2L1, PTPRS, MTOR, SPTBN1, ACTN2, KANK1, A0A8I3NQG6, SLC12A6, CDC42EP5, ATP13A2, MYADM, WDR1, ESAM, LIMA1,
CLNS1A, CCL26, LMOD3, SLC12A5, ISLR, NCKAP1, LOC106558389, SSH2, A0A8I3PBG7, SIN3A, EPHA7, POU4F2, CDHR5, F2RL1, ULK2, SLC12A9, SSH1, DBNL, CDKL3, PEX11G, ADD3, A0A8I3RV69, PLEKHH2, FCHSD1, NHERF1,
TWF2, HCLS1, AQP1, COTL1, SVIL, VIL1, CYFIP2, RASA1, SH3BP1, CLN3, SCIN, FER, WNK1, CAPZB, TMOD3, ARFGEF1, ZFYVE27, ABCB8, SEMA3G, SLC12A1, TRPV2, CDHR2, KANK2, GBA2, CCDC51,
PRKCD, AP2M1, CYRIA, DSCAM, CAV3, BAIAP2, PLS1, CFL2, ALOX15, RPTOR, MAP3K13, GNB3, SLC12A2, EDN1, MYO3B, VIM, PLXNA4, AVIL, SPTBN2, PEX11A, PFN1, PDXP, A0A8I3N0P9, CYRIB, BAIAP2L2,
CDC42EP1
